# Ac-Asp-Glu binding (GO:1904492)

Organism: Mus musculus
Source: miEAA, GO Annotations indirect mature

microRNAs (4):
- mmu-miR-344d-3p
- mmu-miR-511-3p
- mmu-miR-344e-3p
- mmu-miR-410-3p
